Organism: Candida parapsilosis CDC317
Source: Gene Ontology annotations
Aspect: molecular function
Evidence codes: IEA electronic annotation

Genes annotated directly (1):
- RAS1 (Ras family GTPase): enables, IEA

GO term: CTP binding
Binding to CTP, cytidine 5'-triphosphate.
Identifier: GO:0002135
Parent terms: is a pyrimidine ribonucleotide binding; is a anion binding
